# soluble NSF attachment protein activity

Organism: Mus musculus
Source: Gene Ontology annotations
Aspect: molecular function
Evidence codes: IBA biological aspect of ancestor

Binding to both N-ethylmaleimide-sensitive fusion protein (NSF) and a cis-SNARE complex (i.e. a SNARE complex in which all proteins are associated with the same membrane) and increasing the ATPase activity of NSF, thereby allowing ATP hydrolysis by NSF to disassemble the cis-SNARE complex.

Genes annotated directly (3):
- Napa (N-ethylmaleimide sensitive fusion protein attachment protein alpha): enables, IBA
- Napb (N-ethylmaleimide sensitive fusion protein attachment protein beta): enables, IBA
- Napg (N-ethylmaleimide sensitive fusion protein attachment protein gamma): enables, IBA

Identifier: GO:0005483
Synonyms: SNAP
Parent terms: is a protein-macromolecule adaptor activity
